Organism: Homo sapiens
Source: Harmonizome dataset Pathway Commons Protein-Protein Interactions
Set type: interacting protein
Association: protein-protein associations from low-throughput or high-throughput protein-protein interaction data
Measurement: association by data aggregation

Genes (15):
- APP (amyloid beta precursor protein)
- ATXN1 (ataxin 1)
- DHRS2 (dehydrogenase/reductase 2)
- HRAS (HRas proto-oncogene, GTPase)
- IDE (insulin degrading enzyme)
- LAT (linker for activation of T cells)
- MDM2 (MDM2 proto-oncogene)
- NAGPA (N-acetylglucosamine-1-phosphodiester alpha-N-acetylglucosaminidase)
- NFYA (nuclear transcription factor Y subunit alpha)
- PARP2 (poly(ADP-ribose) polymerase 2)
- RRAS (RAS related)
- YWHAQ (tyrosine 3-monooxygenase/tryptophan 5-monooxygenase activation protein theta)
- YWHAZ (tyrosine 3-monooxygenase/tryptophan 5-monooxygenase activation protein zeta)
- ZHX1 (zinc fingers and homeoboxes 1)
- ZHX3 (zinc fingers and homeoboxes 3)

Gene list: ZHX2
zinc fingers and homeoboxes 2. The members of the zinc fingers and homeoboxes gene family are nuclear homodimeric transcriptional repressors that interact with the A subunit of nuclear factor-Y (NF-YA) and contain two C2H2-type zinc fingers and five homeobox DNA-binding domains. This gene encodes member 2 of this gene family. In addition to forming homodimers, this protein heterodimerizes with member 1 of the zinc fingers and homeoboxes family. [provided by RefSeq, Jul 2008] (NCBI Entrez Gene Database, 22882)
Link: http://www.ncbi.nlm.nih.gov/gene/22882
